# regulation of microtubule polymerization or depolymerization (GO:0031110)

Organism: Mus musculus
Source: miEAA, GO Annotations indirect mature

microRNAs (26):
- mmu-miR-149-5p
- mmu-miR-709
- mmu-miR-101a-3p
- mmu-miR-17-5p
- mmu-miR-101b-3p
- mmu-miR-144-3p
- mmu-miR-298-5p
- mmu-miR-449a-5p
- mmu-miR-7b-5p
- mmu-miR-1946a
- mmu-miR-34a-5p
- mmu-miR-136-5p
- mmu-miR-9-5p
- mmu-miR-449c-5p
- mmu-miR-1946b
- mmu-miR-223-3p
- mmu-miR-34c-5p
- mmu-miR-34b-5p
- mmu-miR-132-3p
- mmu-miR-363-5p
- mmu-miR-129-1-3p
- mmu-miR-425-5p
- mmu-miR-24-3p
- mmu-miR-129-2-3p
- mmu-miR-449b
- mmu-miR-546
